# autosomal dominant intellectual developmental disorder 67

Organism: Rattus norvegicus
Source: Alliance of Genome Resources disease annotations
Evidence codes: IEA electronic annotation

An autosomal dominant intellectual developmental disorder characterized by global developmental delay with variably impaired intellectual development apparent from infancy or early childhood that has material basis in heterozygous mutation in the GRIA1 gene on chromosome 5q33.

Associated genes (1):
- Gria1 (glutamate ionotropic receptor AMPA type subunit 1): implicated via orthology, IEA based on GRIA1 (Hsa)

Identifier: DOID:0061040
Synonyms: autosomal dominant mental retardation 67; MRD67
Parent terms: is a autosomal dominant intellectual developmental disorder
